# formin-nucleated actin cable assembly

Organism: Nakaseomyces glabratus CBS 138
Source: Gene Ontology annotations
Aspect: biological process
Evidence codes: IEA electronic annotation

The aggregation, arrangement and bonding together of a set of components to form a formin-nucleated actin cable. A formin-nucleated actin cable is an actin filament bundle that consists of short filaments organized into bundles of uniform polarity, and is nucleated by formins.

Genes annotated directly (1):
- CAGL0F00671g: acts upstream of or within, IEA

Identifier: GO:0070649
Synonyms: formin-nucleated actin cable formation
Parent terms: is a parallel actin filament bundle assembly; is a formin-nucleated actin cable organization
